# cranium

Organism: Homo sapiens
Source: Harmonizome dataset TISSUES Text-mining Tissue Protein Expression Evidence Scores
Set type: tissue
Association: protein-tissue associations from automated text-mining of biomedical literature
Measurement: association by text-mining

1: The skull of a vertebrate. 2: The portion of the skull enclosing the brain; the braincase. (BRENDA Tissue and Enzyme Source Ontology, BTO_0001295)

Genes (1309):
BMP2 ALPP ALPL ALPG RUNX2 CDC73 BGLAP FGFR2 PTH MSX2 NOTCH1 CALCA FANCL BMP4 FGFR3 SPP1 NANS NT5M ACP3 SP7 NF2 MSX1 DLX5 BMP7 TNFRSF11B
IGF1 SH3BP2 SHH NCOA1 TGFB1 PTCH1 SOX9 CTNNBIP1 HOXA2 ASRGL1 ALX4 FAM120A TMEM54 FGFR1 IHH TWIST1 SGO1 FGF8 GJB6 PGRMC1 NELL1 AMER1 FGF2 NF1 COL1A1
BCS1L BMP3 ACAN CTSK IBSP TNFSF11 FN1 SOST PTHLH MNX1 CKAP2 DLX6 TAC1 ENO2 MMP13 NOG OMD PAX3 FGF1 MUL1 HAND2 SMUG1 INS FOXD3 POMC
PCNA THAP1 DLX3 IL1B WNT1 MEN1 HOXB1 SALL4 COPG1 COL2A1 FDPS BARX1 HOXA1 PIGY KNG1 PAX9 BGN TNC COPA NOCT MMD NPS ALB FUS EYA1
RPS6KB2 WRNIP1 B4GALT5 FOS TP53 SLC25A29 ARID1B TGFB3 MYH6 LRP5 PHC2 SIX1 FOXI1 CRP MMP8 MMP9 SOD2 PHOX2A CD68 MMP2 SPARC SATB2 MMP3 GSN S100B
PTGS2 TRH TCOF1 AMELX EDN1 ARPP21 RICTOR CD34 PTER OGN NPY HOXA3 AMELY EFNB1 IL6 COL1A2 CALCR ITGA2 MEPE KIF21A SELENOH PRKAR1A PITX2 PTH1R FGF3
HEBP1 IMPA1 TNF SLC5A7 GDF5 GFAP NGF OTX2 PLAT SST PRL TRPV1 IL1A FGF9 NAPG LAX1 GHRH AVP SOX10 GNRH1 F8 MCM8 PHEX SYP GNAS
FOXI2 HOXB2 LEO1 B3GAT1 TBX1 IGFBP3 AOPEP MMP1 AMBN NEUROG1 DCN TH PRG4 CAMP ISL1 CHAT RET HBA2 CD79A NFATC1 DSPP KLHL4 BMP6 PAX6 F2
LMNA TGFB2 TGFBR2 EYA2 ERCC6 PNOC VIP FOXC1 ANKH TCIRG1 NUMB ROBO3 PAX1 ZMPSTE24 FGF7 ACHE CASR WNT3A TSPAN18 DBH ACE TFAP2A BDNF TIMP1 ESR1
ALX3 AFP FGF4 EDNRA CPVL HBA1 VEGFA LIF C8orf33 ARL5C GRHL3 SIX4 TWSG1 SOX3 GLI3 FGF10 SERPINB3 VCAN FGFR4 EWSR1 FMOD FGF23 MBP B3GALT2 MYCN
MGP GJA1 PAX7 GLB1 OR10K2 CCND1 ASB12 AKR7A2 TF ADAMTS5 PDGFB JUN B4GALNT2 CPED1 HECTD1 ADCK2 POU4F1 POLR2I PLG GLI1 IGF2 IRF6 CLCN7 GDNF GREM2
CAT PITX1 SHOX2 NBPF1 GAL ACP5 POLR2E MGAM TWIST2 HTR1F LEP CTR9 CHN1 MYOD1 PAX2 CASP3 PDYN CDH2 RAB23 SDHD ERCC6L DKK1 CST7 MYF5 PLCL1
PERP EDARADD DDR2 AXIN2 MRGPRD GUSB FAT1 WIPF2 UBA52 PODXL2 FKTN SFRP1 CD6 CNTD1 LTBP3 NES WDFY2 MESP1 CHRD TMCC1 PRSS21 LTBP2 HOXB4 INSL3 PDLIM7
DLX1 TSPO RBMS3 CD44 FBN1 HSPG2 FLVCR2 SDHB IFT122 TRIM47 TGFBR1 VDR ERAS FRS2 SMURF1 DCX FUZ FOXN3 NCF4 WNT5A FLNA UNC45B MEOX1 PTN SKIC8
AR FBN2 TES NCAM1 SRY NRTN HM13 MAEA MSTN TRIP12 ERCC8 SMO CITED2 CARD17P CD4 ENAM DPYSL5 CFAP100 PPT1 SOX5 COL11A1 TLX1 F3 PTGS1 HMX3
PDE4DIP BMP5 AKT1S1 EDA SEMA3A VGLL2 HAND1 VANGL2 CRISPLD2 COL10A1 WNT9A ATXN3 GDF10 SBDS PTGER4 KLF10 MYOG VSTM2B DNTT PLEKHG3 CANX IL1RN POSTN LAMA2 CD99
LRP6 TNFRSF1B HRAS ALX1 CRLF1 PLEKHF1 SPAG11A SMAD5 SIX2 TIMP2 IARS1 MYBPC1 DNAH8 BLOC1S4 COMP TBX22 CDH11 TCF21 EGFR PIDD1 KRT8 PDGFRA MKI67 NOS3 P2RX3
HGF TBX18 MRC2 PER2 BAG2 OR10X1 AKT1 PAK1IP1 C1QTNF3 SEMA3F MTHFR PRTG NEUROD1 CHURC1 KIZ F5 SPAG11B CNBP OPA1 TTC28 TG CECR2 TNKS FMR1 EPHA4
COL6A1 KRT14 GH1 KIF3A TTR TBX20 CSN3 RUBCN DCT UBIAD1 PER1 MB FGFR1OP2 ERBB4 PIK3C2A UROD EMC3 GCG KMT2A HAS1 MOCS1 MIB1 PATE1 IVD SCRT1
ERBB2 LRTM1 TBX15 LEF1 ERBB3 IL11RA GHR DTX4 IGF1R CRABP1 FLRT2 EFNB2 PRRC2A UST ADAM19 TOR1A GALNS RUNX1 RHOV LYZ AMD1 CALM3 CNTF CALM2 CALM1
GDF6 CFAP74 NT5C2 SDHC KCTD5 COL11A2P1 AQP4 NOTCH3 TACR1 NOTCH4 CROT EPHB3 ALK P2RX2 LMCD1 JAG1 PTCH2 CCN2 NTF3 RBBP9 PRTN3 MESP2 ABCB6 NEK10 CNTN3
GLI2 GP2 CSN1S1 HTRA1 HOXB3 AVPR2 ETS1 MECP2 KRT36 HHAT ADAMTS18 CDKN2A DRG2 LARS1 MPO ECEL1 ZIC5 KLK3 WDR20 UBE2K GOLPH3 NLK LOX RAMP1 ELAVL3
BMPR1A EPHA3 MIS18BP1 H4C13 HOXD4 SRC H4C16 HTR3A SPIN4 CENPL NRP1 FOXP2 GUCY2C COL9A1 PGF HMX2 NPR1 MLXIPL CCT3 PJA1 TNFRSF11A GABRA6 SMCP SOSTDC1 AP4E1
MMP14 TSPAN9 C1orf167 STUB1 HNF4A GGPS1 SDHA ODAPH TLX3 DECR1 CTSC CRH CYP2C8 HES6 SLC17A5 SCRT2 FUT2 IDS F2RL1 SMAD4 SMARCB1 KRT19 MFAP4 RXFP2 JPT1
ADO SMAD2 SETD1A FOXC2 SPRY1 H4C3 H4C2 H4C1 H4C6 H4C5 H4C4 H4C12 H4C11 H4C9 H4C8 H4C15 H4C14 OSM SPAG1 ADA DCAF7 PAX8 EVC EIF2AK3 OFD1
CPXCR1 SOX2 KAZALD1 CNMD RBM47 RIC8A CALB2 SLC12A3 F2R PER3 OR4F29 SEMA5A XRCC6 TFAP2B NOVA2 NEUROG2 TFDP3 WNT16 ENPP1 PRNP BAX NPAT SURF1 CMTM6 FOSB
MORF4 LGI1 NSUN2 BAG1 DNPH1 ATF4 GHRL AIF1 GAP43 H3-3B H3-3A APOE CYP26C1 MARS1 KLHL17 CDH1 CXCL12 IFNB1 HPD BMP2K CNTFR ANO1 SERPINC1 SH3BP5 IGFBP2
AP4S1 COL24A1 ZNF536 TSC2 SPNS2 NGFR UFD1 MYL5 SHISA2 DLL1 CLEC4D ESM1 EN1 CHD7 GPC3 RHOB FBXO44 ARID4A TBX2 COL11A2 ZIC1 ACTB SPRY2 PLCB4 GSC
HS1BP3 TWNK MARCHF7 ATP6V0A2 POLR2A EPHB2 ATRAID CHRFAM7A ELK3 GOT2 HOPX CXCL14 VIM CXCL17 ITM2A SLC18A3 PROS1 ICAM1 CTSS MYF6 NFAT5 VWF CHGA MECOM WNT3
CEP57 CADM1 H3-7 ACTG1 GAPDH GCDH DMP1 MYO1H SLC25A40 GGT2P SEMA3D INTS11 NRP2 DKK2 DLX4 NPPC FOXS1 ADCY2 PTP4A2 HOXC12 MCAM GLDN IGFBP5 SLC7A11 ANKRD11
B2M PRELP RCE1 DRGX FTL SUN1 SIX3 SZRD1 DRD2 CD3E ATM KLK15 FMN1 TXNDC9 ZNHIT2 PLAU SMAD7 USP6 GZMM CP CYREN SCN10A WNT10B APP FSCN1
GOT1 DPYSL4 MRI1 PRKN MAX LGR6 GGT1 ARVCF KRT7 COL3A1 PSMB4 SRPX2 CRYBB2 TRPS1 EPHA2 ARHGEF1 CLEC2D IGLJ3 TIMP3 MON1A MPIG6B FLI1 FGB IL11 MED21
TNFRSF1A RBFOX3 TXLNG ITGA5 SEMG1 MYH8 KRT5 HSPB8 FZR1 CALB1 ZFPM1 ADAR ST18 IKBKG NKD2 OTX1 COL5A1 AMH AQP1 RPIA RCL1 DNAJC15 IDUA CYP26A1 CLDN6
CACNG4 FTH1 HEMK1 HDAC4 FRY SERPINF2 PTGIR MUSK GRHL2 HTR1A IDH1 CTF1 APOL3 MBTPS1 GALR1 SMAD6 DKK3 DLK1 FUT4 FIGNL1 TMCO1 USH1G HOXD13 GIMAP2 LSS
TRANK1 MATK NHLH2 HOXC8 ALDH7A1 PANK2 FBXO17 ALDH1A2 CSF1R PTGDS DCXR ARSA SOX6 SLC25A16 RGMB TPRG1L ST13 RUNX3 GNAI3 HESX1 BTG3 RARS1 LHX6 SERPINE1 PNN
SHOX LHX4 CBS WNT7B ADAM8 PPARG MIB2 HPSE PHACTR4 ARHGEF16 POLR1D AURKAIP1 TFAP2E FOXG1 NR3C1 FGF17 HOXC13 NUMBL TNXB TNXA MLLT11 EXT2 INHBE IFITM2 MAPK14
FAM3C COL9A2 CCL2 VPREB1 TAF1 RDH10 ASPM DOC2A HOXC9 AMTN CALCRL ADAM12 SOS1 DPT VCL MBD5 LTBP1 CEMP1 PDPN BLVRA ZNF467 SLC2A1 OCRL PRIMA1 MSC
GPX1 FXYD5 GRIN3B HMCES RAP1A LHX1 DYRK1A PART1 AP2A2 MYH15 AP4M1 FGF6 CTSL PHF3 PTPN11 CYP27B1 SF3B2 ASPN LHX3 HMX1 CDKN1C FMN2 REN NKX2-6 PLCB3
NDST1 RAB4A XYLT2 CYGB F9 MED13L MAP2 GIMAP8 MMUT PRRX1 AHR AP4B1 EPB41 PGR NTF4 KCTD11 ADCYAP1 NEUROD4 SOD3 EN2 CRELD1 EPHB1 FGD1 KNTC1 G6PD
MMP7 DCANP1 OR5K2 MATN1 TUFT1 PTGFRN ADAMTS4 KLRC3 VEGFB FGF13 ANGPTL7 ANOS1 HTR1E ACSL1 OR10R2 SEPTIN2 TENM1 STT3A SLC9B2 ADGRV1 CDH18 UAP1 LYVE1 MYOC DDO
SLC4A4 APOC1 AQP3 FCGR3A KRT17 EXT1 LCORL MYH3 PSG6 TMEM26 KRT10 RCVRN GAS6 CACNA2D3 DNAJB6 UPF3B MRPL49 TNMD WDR72 CNTN2 P3H2 TMX1 NAT9 DUX4L4 DUX4L9
ADAMTS1 RPL21 MAF GALC PHF20 CPLX3 NCAPG SPRY3 JAG2 HTRA2 SUCLG2 ESR2 BMX MYEF2 MID1 EIF4A3 MGAT5 ERC1 ERC2 MRAP APBA3 DNAJA1 NXT1 DYNLT1 GPD1L
CAPZA1 RIMS2 EGLN3 BIN1 MKX NFATC2IP MYH1 MMP20 FHL1 WARS1 OLIG2 IGF2-AS P4HTM PAPPA2 CCT5 UGDH KRT6B ITM2B KRT75 DPP7 FXYD1 DGAT2L6 GLMN CHST3 ACVR1
UBE2V2 GALNT12 TNKS2 PLP2 RNF7 DPH1 TMC6 MAP4K3 ITGB2 JUNB ADIG SCUBE1 COPB2 SLITRK1 APOL2 MPG CD82 HSP90AB1 DEFB105B FGG NDUFB8 ADAMTS3 CST11 IVL IRAG2
ANKK1 MMP26 MED12 IGSF6 WNT2B GABRD PANX3 TYRP1 LUM WDR5 OSCAR TRPV4 HAS3 EDDM3A NR2F6 DYNC1I1 COX4I2 UTP3 DUSP6 SLA2 ADAMTSL2 TPR RLN1 XPNPEP1 FKBP10
RNF40 EIF4EBP3 DSE NIPBL GTF2F1 NPBWR2 FEZF1 PASD1 ADAMTS10 SLC6A20 PSMA7 MIOS BRINP3 DDN GRIK4 GABRB3 LIMD1 WIF1 CRCP CDIP1 SDR9C7 KRT13 UNC45A CBLN3 LTF
DSC3 DAND5 TBL3 OPLAH EI24 LHX8 DYRK1B MYH14 MAP2K6 GLRA2 CAPN9 ETF1 KRT18 BMP1 CACNA1F ELK1 SCN9A CSTB CCAR1 HIVEP1 PLEKHM3 FYRD1 PCDH19 TLCD3A UCHL5
FAIM2 RNF20 FNDC3B CCT6A PHB2 POLR2G ALCAM SLC20A2 CDKN1B OSTC CSHL1 SEC23A YWHAB CBLN4 NID2 MATN4 KIF13B PDE4A NVL NUCB1 LDB1 WDR11 PHF8 KCTD12 PHLDA1
PNMA2 HMMR CCL15 DGKQ GPS2 ATG4C AKR1C3 CAV3 PRG2 NUCLEOLIN SLURP1 TOP3A LAP3 ITGAV CAMK1D GNAL ACP1 ANXA3 HAS2 RARRES1 ZFAT TGFA TRAF5 CACNA1C CNOT8
NEK4 ENG LIN9 CSRP1 SVIL PNMA1 REG1B BIN3 ATP2C1 SNRNP40 ADAM9 TRAF6 SACK1H ACAA1 DCSTAMP CREB3L3 CREG1 CBLN2 CEACAM6 FEZF2 BMP8B IGHG1 BICD1 NKX2-3 CREB3L2
FLNB LOXL4 PLXNB1 RECQL5 POLK TPM1 DEFB4A LORICRIN PTGES TIMM13 CYP26B1 CHD3 SPG7 BOK TMEM11 NOMO1 CILP IFNE ADSL OSTM1 ACP4 HCRTR1 WNT6 P2RX7 DR1
PDLIM1 ODAM PITPNB PIP PABPC1 SPON2 ING2 TNFSF10 MTOR NKX2-1 MLC1 PRKACB CST3 RSPO2 MAP2K4 NR1D2 SUGP1 HTR2B PROK1 EHD1 LMX1B PLEKHG5 BARX2 FXR2 COMT
CD59 MFAP5 GBA1 NACA3P TGFBI ONECUT3 BOC KCNJ2 NR4A2
